CATARACTS
Homo sapiens, Enrichr library GWAS Catalog 2025

Set type: genes mapped to variants associated with a trait
Resource: https://www.ebi.ac.uk/gwas

Genes (51):
- ADGRL2 (adhesion G protein-coupled receptor L2)
- ALDOA (aldolase, fructose-bisphosphate A)
- ATXN7 (ataxin 7)
- BAMBI (BMP and activin membrane bound inhibitor)
- BET1L (Bet1 golgi vesicular membrane trafficking protein like)
- BIN3 (bridging integrator 3)
- BMP3 (bone morphogenetic protein 3)
- BMP4 (bone morphogenetic protein 4)
- CAPRIN2 (caprin family member 2)
- CASP7 (caspase 7)
- CASZ1 (castor zinc finger 1)
- CDKN2B (cyclin dependent kinase inhibitor 2B)
- CDKN2C (cyclin dependent kinase inhibitor 2C)
- CFAP299 (cilia and flagella associated protein 299)
- CIMAP1A (ciliary microtubule associated protein 1A)
- COQ8A (coenzyme Q8A)
- CPAMD8 (C3 and PZP like alpha-2-macroglobulin domain containing 8)
- CREB5 (cAMP responsive element binding protein 5)
- DMRTA1 (DMRT like family A1)
- EGR3 (early growth response 3)
- FAM222A (family with sequence similarity 222 member A)
- HORMAD2 (HORMA domain containing 2)
- IGFBP3 (insulin like growth factor binding protein 3)
- JAG1 (jagged canonical Notch ligand 1)
- KCNQ5 (potassium voltage-gated channel subfamily Q member 5)
- KYNU (kynureninase)
- LRP1B (LDL receptor related protein 1B)
- METRNL (meteorin like, glial cell differentiation regulator)
- MVK (mevalonate kinase)
- NPLOC4 (NPL4 homolog, ubiquitin recognition factor)
- OCA2 (OCA2 melanosomal transmembrane protein)
- OXT (oxytocin/neurophysin I prepropeptide)
- PLB1 (phospholipase B1)
- PLCE1 (phospholipase C epsilon 1)
- QKI (QKI, KH domain containing RNA binding)
- RARB (retinoic acid receptor beta)
- RBFOX1 (RNA binding fox-1 homolog 1)
- RHBDL3 (rhomboid like 3)
- RHOT1 (ras homolog family member T1)
- RIC8A (RIC8 guanine nucleotide exchange factor A)
- RORA (RAR related orphan receptor A)
- SEPTIN9 (septin 9)
- SLC24A3 (solute carrier family 24 member 3)
- SOX2 (SRY-box transcription factor 2)
- STXBP6 (syntaxin binding protein 6)
- TENT5C (terminal nucleotidyltransferase 5C)
- TNS3 (tensin 3)
- TRIB2 (tribbles pseudokinase 2)
- VPS13C (vacuolar protein sorting 13 homolog C)
- WWP2 (WW domain containing E3 ubiquitin protein ligase 2)
- ZNF800 (zinc finger protein 800)
